resistance to chemicals: decreased (Congo Red) (part 1 of 3)
Saccharomyces cerevisiae S288C, Saccharomyces Genome Database phenotype annotations

Parent terms: is a resistance to chemicals: decreased

Genes whose perturbation gives this phenotype (503):
- AAT2: null, systematic mutation set, 2 on a scale of 1 to 3, where 3 indicates the highest sensitivity; sensitivity similar to a slt2 nul PMID:26341223
- ADA2: null, systematic mutation set, 1 on a scale of 1 to 3, where 3 indicates the highest sensitivity; growth < wt but > slt2 null PMID:26341223; null, classical genetics PMID:27112564
- AFT1: null, systematic mutation set, 2 on a scale of 1 to 3, where 3 indicates the highest sensitivity; sensitivity similar to a slt2 nul PMID:26341223
- AIM26: null, systematic mutation set, 1 on a scale of 1 to 3, where 3 indicates the highest sensitivity; growth < wt but > slt2 null PMID:26341223
- AIM29: null, systematic mutation set, 1 on a scale of 1 to 3, where 3 indicates the highest sensitivity; growth < wt but > slt2 null PMID:26341223
- AKR1: null, systematic mutation set, 1 on a scale of 1 to 3, where 3 indicates the highest sensitivity; growth < wt but > slt2 null PMID:26341223
- ALG5: null, systematic mutation set, 2 on a scale of 1 to 3, where 3 indicates the highest sensitivity; sensitivity similar to a slt2 nul PMID:26341223
- API2: null, systematic mutation set, 1 on a scale of 1 to 3, where 3 indicates the highest sensitivity; growth < wt but > slt2 null PMID:26341223
- APL2: null, systematic mutation set, 3 on a scale of 1 to 3, where 3 indicates the highest sensitivity; sensitivity > slt2 null PMID:26341223
- APL4: null, systematic mutation set, 2 on a scale of 1 to 3, where 3 indicates the highest sensitivity; sensitivity similar to a slt2 nul PMID:26341223
- APL5: null, systematic mutation set, 2 on a scale of 1 to 3, where 3 indicates the highest sensitivity; sensitivity similar to a slt2 nul PMID:26341223
- APM1: null, systematic mutation set, 2 on a scale of 1 to 3, where 3 indicates the highest sensitivity; sensitivity similar to a slt2 nul PMID:26341223
- APM4: null, systematic mutation set, 2 on a scale of 1 to 3, where 3 indicates the highest sensitivity; sensitivity similar to a slt2 nul PMID:26341223
- APQ12: null, systematic mutation set, 2 on a scale of 1 to 3, where 3 indicates the highest sensitivity; sensitivity similar to a slt2 nul PMID:26341223
- APQ13: null, systematic mutation set, 3 on a scale of 1 to 3, where 3 indicates the highest sensitivity; sensitivity > slt2 null PMID:26341223
- ARC1: null, systematic mutation set, 1 on a scale of 1 to 3, where 3 indicates the highest sensitivity; growth < wt but > slt2 null PMID:26341223
- ARF1: null, classical genetics PMID:16926193
- ARL1: null, classical genetics PMID:16926193; null, classical genetics PMID:23345439
- ARL3: null, classical genetics PMID:16926193; null, systematic mutation set, 2 on a scale of 1 to 3, where 3 indicates the highest sensitivity; sensitivity similar to a slt2 nul PMID:26341223
- ARO2 (bifunctional chorismate synthase/riboflavin reductase): null, systematic mutation set, 2 on a scale of 1 to 3, where 3 indicates the highest sensitivity; sensitivity similar to a slt2 nul PMID:26341223
- ARO7: null, systematic mutation set, 1 on a scale of 1 to 3, where 3 indicates the highest sensitivity; growth < wt but > slt2 null PMID:26341223
- ARP4: conditional, classical genetics, permissive temperature (28°C), increased sensitivity to cell wall biosynthesis inhibitors PMID:36078161
- ARP8: null, systematic mutation set, 1 on a scale of 1 to 3, where 3 indicates the highest sensitivity; growth < wt but > slt2 null PMID:26341223
- ARV1: null, systematic mutation set, 3 on a scale of 1 to 3, where 3 indicates the highest sensitivity; sensitivity > slt2 null PMID:26341223
- ASC1: null, systematic mutation set, 2 on a scale of 1 to 3, where 3 indicates the highest sensitivity; sensitivity similar to a slt2 nul PMID:26341223
- ASF1: null, systematic mutation set, 3 on a scale of 1 to 3, where 3 indicates the highest sensitivity; sensitivity > slt2 null PMID:26341223
- ATG41 (Atg41p): null, systematic mutation set, 1 on a scale of 1 to 3, where 3 indicates the highest sensitivity; growth < wt but > slt2 null PMID:26341223
- ATG42: null, systematic mutation set, 1 on a scale of 1 to 3, where 3 indicates the highest sensitivity; growth < wt but > slt2 null PMID:26341223
- ATP15: null, systematic mutation set, 2 on a scale of 1 to 3, where 3 indicates the highest sensitivity; sensitivity similar to a slt2 nul PMID:26341223
- ATP22: null, systematic mutation set, 2 on a scale of 1 to 3, where 3 indicates the highest sensitivity; sensitivity similar to a slt2 nul PMID:26341223
- BCK1: null, homozygous diploid PMID:16380504; null, classical genetics PMID:18486603; null, systematic mutation set, 3 on a scale of 1 to 3, where 3 indicates the highest sensitivity; sensitivity > slt2 null PMID:26341223
- BCK2: null, classical genetics PMID:12185498
- BEM4: null, systematic mutation set, 2 on a scale of 1 to 3, where 3 indicates the highest sensitivity; sensitivity similar to a slt2 nul PMID:26341223
- BGL2: null, classical genetics PMID:15470100
- BNI1: null, systematic mutation set, 3 on a scale of 1 to 3, where 3 indicates the highest sensitivity; sensitivity > slt2 null PMID:26341223
- BRE1: null, systematic mutation set, 1 on a scale of 1 to 3, where 3 indicates the highest sensitivity; growth < wt but > slt2 null PMID:26341223
- BRE2 (Bre2p): null, systematic mutation set, 2 on a scale of 1 to 3, where 3 indicates the highest sensitivity; sensitivity similar to a slt2 nul PMID:26341223
- BRE5: null, systematic mutation set, 2 on a scale of 1 to 3, where 3 indicates the highest sensitivity; sensitivity similar to a slt2 nul PMID:26341223
- BRO1: null, systematic mutation set, 2 on a scale of 1 to 3, where 3 indicates the highest sensitivity; sensitivity similar to a slt2 nul PMID:26341223
- BRP1: null, systematic mutation set, 1 on a scale of 1 to 3, where 3 indicates the highest sensitivity; growth < wt but > slt2 null PMID:26341223
- BST1: null, systematic mutation set, 1 on a scale of 1 to 3, where 3 indicates the highest sensitivity; growth < wt but > slt2 null PMID:26341223
- BTS1: null, systematic mutation set, 2 on a scale of 1 to 3, where 3 indicates the highest sensitivity; sensitivity similar to a slt2 nul PMID:26341223
- BUD13: null, systematic mutation set, 2 on a scale of 1 to 3, where 3 indicates the highest sensitivity; sensitivity similar to a slt2 nul PMID:26341223
- BUD21 (Bud21p): null, systematic mutation set, 2 on a scale of 1 to 3, where 3 indicates the highest sensitivity; sensitivity similar to a slt2 nul PMID:26341223
- BUD27: null, systematic mutation set, 1 on a scale of 1 to 3, where 3 indicates the highest sensitivity; growth < wt but > slt2 null PMID:26341223
- BUD28: null, systematic mutation set, 3 on a scale of 1 to 3, where 3 indicates the highest sensitivity; sensitivity > slt2 null PMID:26341223
- BUD30: null, systematic mutation set, 2 on a scale of 1 to 3, where 3 indicates the highest sensitivity; sensitivity similar to a slt2 nul PMID:26341223
- BUD31 (U2 snRNP complex subunit BUD31): null, systematic mutation set, 1 on a scale of 1 to 3, where 3 indicates the highest sensitivity; growth < wt but > slt2 null PMID:26341223
- BUD6: null, classical genetics PMID:16362369
- BUL1: null, systematic mutation set, 3 on a scale of 1 to 3, where 3 indicates the highest sensitivity; sensitivity > slt2 null PMID:26341223
- CAP2: null, systematic mutation set, 1 on a scale of 1 to 3, where 3 indicates the highest sensitivity; growth < wt but > slt2 null PMID:26341223
- CCS1 (copper chaperone CCS1): null, systematic mutation set, 2 on a scale of 1 to 3, where 3 indicates the highest sensitivity; sensitivity similar to a slt2 nul PMID:26341223
- CCW12: null, classical genetics PMID:10322008; null, systematic mutation set, 2 on a scale of 1 to 3, where 3 indicates the highest sensitivity; sensitivity similar to a slt2 nul PMID:26341223
- CCW14: overexpression, classical genetics PMID:9079899; null, classical genetics PMID:10322008
- CDC14: reduction of function, classical genetics, strong sensitivity PMID:36876065
- CDC40: null, systematic mutation set, 1 on a scale of 1 to 3, where 3 indicates the highest sensitivity; growth < wt but > slt2 null PMID:26341223
- CDC48: conditional, classical genetics, permissive temperature (25°C) PMID:21526151
- CDC50: null, systematic mutation set, 1 on a scale of 1 to 3, where 3 indicates the highest sensitivity; growth < wt but > slt2 null PMID:26341223
- CDC73: null, systematic mutation set, 2 on a scale of 1 to 3, where 3 indicates the highest sensitivity; sensitivity similar to a slt2 nul PMID:26341223
- CHP1: null, systematic mutation set, 2 on a scale of 1 to 3, where 3 indicates the highest sensitivity; sensitivity similar to a slt2 nul PMID:26341223
- CHZ1: null, systematic mutation set, 1 on a scale of 1 to 3, where 3 indicates the highest sensitivity; growth < wt but > slt2 null PMID:26341223
- CIK1: null, systematic mutation set, 2 on a scale of 1 to 3, where 3 indicates the highest sensitivity; sensitivity similar to a slt2 nul PMID:26341223
- CIN8: null, systematic mutation set, 2 on a scale of 1 to 3, where 3 indicates the highest sensitivity; sensitivity similar to a slt2 nul PMID:26341223
- CKA2: null, systematic mutation set, 3 on a scale of 1 to 3, where 3 indicates the highest sensitivity; sensitivity > slt2 null PMID:26341223
- CLA4: null, systematic mutation set, 3 on a scale of 1 to 3, where 3 indicates the highest sensitivity; sensitivity > slt2 null PMID:26341223
- CLB2: null, systematic mutation set, 2 on a scale of 1 to 3, where 3 indicates the highest sensitivity; sensitivity similar to a slt2 nul PMID:26341223
- CLN2: null, systematic mutation set, 2 on a scale of 1 to 3, where 3 indicates the highest sensitivity; sensitivity similar to a slt2 nul PMID:26341223
- CNL1: null, systematic mutation set, 1 on a scale of 1 to 3, where 3 indicates the highest sensitivity; growth < wt but > slt2 null PMID:26341223
- CNM67: null, systematic mutation set, 1 on a scale of 1 to 3, where 3 indicates the highest sensitivity; growth < wt but > slt2 null PMID:26341223
- COG5: null, systematic mutation set, 3 on a scale of 1 to 3, where 3 indicates the highest sensitivity; sensitivity > slt2 null PMID:26341223
- COQ4: null, systematic mutation set, 1 on a scale of 1 to 3, where 3 indicates the highest sensitivity; growth < wt but > slt2 null PMID:26341223
- CRH1: null, systematic mutation set, 2 on a scale of 1 to 3, where 3 indicates the highest sensitivity; sensitivity similar to a slt2 nul PMID:26341223
- CSA1: null, systematic mutation set, 1 on a scale of 1 to 3, where 3 indicates the highest sensitivity; growth < wt but > slt2 null PMID:26341223
- CSE2: null, systematic mutation set, 1 on a scale of 1 to 3, where 3 indicates the highest sensitivity; growth < wt but > slt2 null PMID:26341223
- CSF1: null, systematic mutation set, 3 on a scale of 1 to 3, where 3 indicates the highest sensitivity; sensitivity > slt2 null PMID:26341223
- CSM1: null, systematic mutation set, 2 on a scale of 1 to 3, where 3 indicates the highest sensitivity; sensitivity similar to a slt2 nul PMID:26341223
- CTF18: null, systematic mutation set, 3 on a scale of 1 to 3, where 3 indicates the highest sensitivity; sensitivity > slt2 null PMID:26341223
- CTF4: null, systematic mutation set, 2 on a scale of 1 to 3, where 3 indicates the highest sensitivity; sensitivity similar to a slt2 nul PMID:26341223
- CTF8: null, systematic mutation set, 1 on a scale of 1 to 3, where 3 indicates the highest sensitivity; growth < wt but > slt2 null PMID:26341223
- CTI6: null, systematic mutation set, 1 on a scale of 1 to 3, where 3 indicates the highest sensitivity; growth < wt but > slt2 null PMID:26341223
- CTR1: null, systematic mutation set, 1 on a scale of 1 to 3, where 3 indicates the highest sensitivity; growth < wt but > slt2 null PMID:26341223
- CUE1: null, systematic mutation set, 2 on a scale of 1 to 3, where 3 indicates the highest sensitivity; sensitivity similar to a slt2 nul PMID:26341223
- CWC15: null, systematic mutation set, 2 on a scale of 1 to 3, where 3 indicates the highest sensitivity; sensitivity similar to a slt2 nul PMID:26341223
- CWH41: null, systematic mutation set, 1 on a scale of 1 to 3, where 3 indicates the highest sensitivity; growth < wt but > slt2 null PMID:26341223
- DAL5: null, systematic mutation set, 2 on a scale of 1 to 3, where 3 indicates the highest sensitivity; sensitivity similar to a slt2 nul PMID:26341223
- DBR1: null, systematic mutation set, 1 on a scale of 1 to 3, where 3 indicates the highest sensitivity; growth < wt but > slt2 null PMID:26341223
- DCV1: null, classical genetics PMID:33002606
- DEF1: null, systematic mutation set, 3 on a scale of 1 to 3, where 3 indicates the highest sensitivity; sensitivity > slt2 null PMID:26341223
- DEG1: null, systematic mutation set, 2 on a scale of 1 to 3, where 3 indicates the highest sensitivity; sensitivity similar to a slt2 nul PMID:26341223
- DFG5: null, systematic mutation set, 1 on a scale of 1 to 3, where 3 indicates the highest sensitivity; growth < wt but > slt2 null PMID:26341223
- DGR2 (Dgr2p): null, systematic mutation set, 1 on a scale of 1 to 3, where 3 indicates the highest sensitivity; growth < wt but > slt2 null PMID:26341223
- DIA2: null, systematic mutation set, 2 on a scale of 1 to 3, where 3 indicates the highest sensitivity; sensitivity similar to a slt2 nul PMID:26341223
- DID2: null, systematic mutation set, 1 on a scale of 1 to 3, where 3 indicates the highest sensitivity; growth < wt but > slt2 null PMID:26341223
- DID4: null, classical genetics PMID:18806212
- DIS3: conditional, classical genetics, permissive temperature (30°C), hypersensitive growth significantly restored by addition of 1M sorbitol PMID:33439673
- DOA4: null, systematic mutation set, 1 on a scale of 1 to 3, where 3 indicates the highest sensitivity; growth < wt but > slt2 null PMID:26341223
- DRS2: null, classical genetics PMID:23345439
- DSK2: null, systematic mutation set, 3 on a scale of 1 to 3, where 3 indicates the highest sensitivity; sensitivity > slt2 null PMID:26341223
- DSS4: null, systematic mutation set, 1 on a scale of 1 to 3, where 3 indicates the highest sensitivity; growth < wt but > slt2 null PMID:26341223
- EAP1: null, systematic mutation set, 2 on a scale of 1 to 3, where 3 indicates the highest sensitivity; sensitivity similar to a slt2 nul PMID:26341223
- ECM33: null, classical genetics PMID:29289724
- EGD1: null, systematic mutation set, 2 on a scale of 1 to 3, where 3 indicates the highest sensitivity; sensitivity similar to a slt2 nul PMID:26341223
- ELM1: null, classical genetics PMID:24486034; null, systematic mutation set, 3 on a scale of 1 to 3, where 3 indicates the highest sensitivity; sensitivity > slt2 null PMID:26341223
- ELP2: null, systematic mutation set, 3 on a scale of 1 to 3, where 3 indicates the highest sensitivity; sensitivity > slt2 null PMID:26341223
- ELP3: null, systematic mutation set, 2 on a scale of 1 to 3, where 3 indicates the highest sensitivity; sensitivity similar to a slt2 nul PMID:26341223
- ELP4: null, systematic mutation set, 1 on a scale of 1 to 3, where 3 indicates the highest sensitivity; growth < wt but > slt2 null PMID:26341223
- EMC4 (chaperone EMC4): null, systematic mutation set, 2 on a scale of 1 to 3, where 3 indicates the highest sensitivity; sensitivity similar to a slt2 nul PMID:26341223
- EMP24: null, systematic mutation set, 1 on a scale of 1 to 3, where 3 indicates the highest sensitivity; growth < wt but > slt2 null PMID:26341223
- END3: null, systematic mutation set, 3 on a scale of 1 to 3, where 3 indicates the highest sensitivity; sensitivity > slt2 null PMID:26341223
- ENT5: null, systematic mutation set, 1 on a scale of 1 to 3, where 3 indicates the highest sensitivity; growth < wt but > slt2 null PMID:26341223
- ERG3: null, systematic mutation set, 3 on a scale of 1 to 3, where 3 indicates the highest sensitivity; sensitivity > slt2 null PMID:26341223
- ERG4: null, systematic mutation set, 2 on a scale of 1 to 3, where 3 indicates the highest sensitivity; sensitivity similar to a slt2 nul PMID:26341223
- ERG5: null, systematic mutation set, 1 on a scale of 1 to 3, where 3 indicates the highest sensitivity; growth < wt but > slt2 null PMID:26341223
- ERG6: null, systematic mutation set, 2 on a scale of 1 to 3, where 3 indicates the highest sensitivity; sensitivity similar to a slt2 nul PMID:26341223
- ERV14: null, systematic mutation set, 1 on a scale of 1 to 3, where 3 indicates the highest sensitivity; growth < wt but > slt2 null PMID:26341223
- ESC2: null, systematic mutation set, 1 on a scale of 1 to 3, where 3 indicates the highest sensitivity; growth < wt but > slt2 null PMID:26341223
- EST2: null, systematic mutation set, 1 on a scale of 1 to 3, where 3 indicates the highest sensitivity; growth < wt but > slt2 null PMID:26341223
- FAR11: null, classical genetics, glucose-replete | post-diauxic, decreased resistance to Congo red PMID:38452140
- FAR8: null, classical genetics, glucose-replete | post-diauxic, decreased resistance to Congo red PMID:38452140
- FES1: null, classical genetics PMID:21810245; null, systematic mutation set, 2 on a scale of 1 to 3, where 3 indicates the highest sensitivity; sensitivity similar to a slt2 nul PMID:26341223
- FKS1: null, systematic mutation set, 3 on a scale of 1 to 3, where 3 indicates the highest sensitivity; sensitivity > slt2 null PMID:26341223; null, classical genetics, hypersensitive PMID:29189912
- FPS1: null, systematic mutation set, 1 on a scale of 1 to 3, where 3 indicates the highest sensitivity; growth < wt but > slt2 null PMID:26341223
- FRE8 (putative ferric-chelate reductase): null, systematic mutation set, 2 on a scale of 1 to 3, where 3 indicates the highest sensitivity; sensitivity similar to a slt2 nul PMID:26341223
- FUI1: null, systematic mutation set, 1 on a scale of 1 to 3, where 3 indicates the highest sensitivity; growth < wt but > slt2 null PMID:26341223
- FUN30: null, systematic mutation set, 1 on a scale of 1 to 3, where 3 indicates the highest sensitivity; growth < wt but > slt2 null PMID:26341223
- FYV1: null, systematic mutation set, 2 on a scale of 1 to 3, where 3 indicates the highest sensitivity; sensitivity similar to a slt2 nul PMID:26341223
- FYV6: null, systematic mutation set, 2 on a scale of 1 to 3, where 3 indicates the highest sensitivity; sensitivity similar to a slt2 nul PMID:26341223
- FYV7 (Fyv7p): null, systematic mutation set, 2 on a scale of 1 to 3, where 3 indicates the highest sensitivity; sensitivity similar to a slt2 nul PMID:26341223
- GAG1: null, systematic mutation set, 2 on a scale of 1 to 3, where 3 indicates the highest sensitivity; sensitivity similar to a slt2 nul PMID:26341223
- GAS1 (1,3-beta-glucanosyltransferase GAS1): null, classical genetics PMID:16926193; null, systematic mutation set, 2 on a scale of 1 to 3, where 3 indicates the highest sensitivity; sensitivity similar to a slt2 nul PMID:26341223; null, classical genetics PMID:39907841
- GAS5: null, systematic mutation set, 2 on a scale of 1 to 3, where 3 indicates the highest sensitivity; sensitivity similar to a slt2 nul PMID:26341223
- GAT2: null, classical genetics PMID:21810245
- GCN5: null, systematic mutation set, 2 on a scale of 1 to 3, where 3 indicates the highest sensitivity; sensitivity similar to a slt2 nul PMID:26341223
- GCS1: null, classical genetics PMID:16926193; null, systematic mutation set, 2 on a scale of 1 to 3, where 3 indicates the highest sensitivity; sensitivity similar to a slt2 nul PMID:26341223
- GDA1 (guanosine diphosphatase): null, systematic mutation set, 2 on a scale of 1 to 3, where 3 indicates the highest sensitivity; sensitivity similar to a slt2 nul PMID:26341223
- GDS1: null, systematic mutation set, 2 on a scale of 1 to 3, where 3 indicates the highest sensitivity; sensitivity similar to a slt2 nul PMID:26341223
- GEA2: null, classical genetics PMID:23345439
- GET1: null, systematic mutation set, 1 on a scale of 1 to 3, where 3 indicates the highest sensitivity; growth < wt but > slt2 null PMID:26341223
- GET2: null, systematic mutation set, 1 on a scale of 1 to 3, where 3 indicates the highest sensitivity; growth < wt but > slt2 null PMID:26341223
- GEX1: overexpression, classical genetics PMID:21490148
- GIC2: null, systematic mutation set, 2 on a scale of 1 to 3, where 3 indicates the highest sensitivity; sensitivity similar to a slt2 nul PMID:26341223
- GIM3: null, systematic mutation set, 1 on a scale of 1 to 3, where 3 indicates the highest sensitivity; growth < wt but > slt2 null PMID:26341223
- GLO3: null, systematic mutation set, 1 on a scale of 1 to 3, where 3 indicates the highest sensitivity; growth < wt but > slt2 null PMID:26341223
- GND1: null, systematic mutation set, 2 on a scale of 1 to 3, where 3 indicates the highest sensitivity; sensitivity similar to a slt2 nul PMID:26341223
- GOS1 (Gos1p): null, systematic mutation set, 3 on a scale of 1 to 3, where 3 indicates the highest sensitivity; sensitivity > slt2 null PMID:26341223
- GTA1: null, systematic mutation set, 1 on a scale of 1 to 3, where 3 indicates the highest sensitivity; growth < wt but > slt2 null PMID:26341223
- GVP36: null, classical genetics PMID:16362369
- GYP1: null, systematic mutation set, 3 on a scale of 1 to 3, where 3 indicates the highest sensitivity; sensitivity > slt2 null PMID:26341223
- HAP4: null, systematic mutation set, 1 on a scale of 1 to 3, where 3 indicates the highest sensitivity; growth < wt but > slt2 null PMID:26341223
- HDA2: null, systematic mutation set, 1 on a scale of 1 to 3, where 3 indicates the highest sensitivity; growth < wt but > slt2 null PMID:26341223
- HDA3: null, systematic mutation set, 2 on a scale of 1 to 3, where 3 indicates the highest sensitivity; sensitivity similar to a slt2 nul PMID:26341223
- HIT1: null, systematic mutation set, 2 on a scale of 1 to 3, where 3 indicates the highest sensitivity; sensitivity similar to a slt2 nul PMID:26341223
- HOC1: null, systematic mutation set, 3 on a scale of 1 to 3, where 3 indicates the highest sensitivity; sensitivity > slt2 null PMID:26341223
- HOF1: null, systematic mutation set, 3 on a scale of 1 to 3, where 3 indicates the highest sensitivity; sensitivity > slt2 null PMID:26341223
- HPM1: null, systematic mutation set, 1 on a scale of 1 to 3, where 3 indicates the highest sensitivity; growth < wt but > slt2 null PMID:26341223
- HSL1: null, systematic mutation set, 2 on a scale of 1 to 3, where 3 indicates the highest sensitivity; sensitivity similar to a slt2 nul PMID:26341223
- HSL7 (protein arginine N-methyltransferase): null, systematic mutation set, 1 on a scale of 1 to 3, where 3 indicates the highest sensitivity; growth < wt but > slt2 null PMID:26341223
- HSP12: null, classical genetics PMID:14570591; null, classical genetics PMID:18026214
- HTL1: null, systematic mutation set, 3 on a scale of 1 to 3, where 3 indicates the highest sensitivity; sensitivity > slt2 null PMID:26341223
- HXT3 (hexose transporter HXT3): null, systematic mutation set, 1 on a scale of 1 to 3, where 3 indicates the highest sensitivity; growth < wt but > slt2 null PMID:26341223
- IES6: null, systematic mutation set, 1 on a scale of 1 to 3, where 3 indicates the highest sensitivity; growth < wt but > slt2 null PMID:26341223
- IKI3: null, systematic mutation set, 2 on a scale of 1 to 3, where 3 indicates the highest sensitivity; sensitivity similar to a slt2 nul PMID:26341223
- IRA2: null, systematic mutation set, 1 on a scale of 1 to 3, where 3 indicates the highest sensitivity; growth < wt but > slt2 null PMID:26341223
- IRC21: null, systematic mutation set, 1 on a scale of 1 to 3, where 3 indicates the highest sensitivity; growth < wt but > slt2 null PMID:26341223
- IRC8: null, systematic mutation set, 1 on a scale of 1 to 3, where 3 indicates the highest sensitivity; growth < wt but > slt2 null PMID:26341223
- IRR1 (cohesin subunit IRR1): unspecified, heterozygous diploid PMID:17229992
- ISA1: null, systematic mutation set, 1 on a scale of 1 to 3, where 3 indicates the highest sensitivity; growth < wt but > slt2 null PMID:26341223
- ISC1: null, systematic mutation set, 1 on a scale of 1 to 3, where 3 indicates the highest sensitivity; growth < wt but > slt2 null PMID:26341223
- ISR1: null, systematic mutation set, 1 on a scale of 1 to 3, where 3 indicates the highest sensitivity; growth < wt but > slt2 null PMID:26341223; null, classical genetics PMID:32579556
- IST3: null, systematic mutation set, 3 on a scale of 1 to 3, where 3 indicates the highest sensitivity; sensitivity > slt2 null PMID:26341223
- JNM1: null, classical genetics PMID:16362369; null, systematic mutation set, 1 on a scale of 1 to 3, where 3 indicates the highest sensitivity; growth < wt but > slt2 null PMID:26341223
